Organism: Homo sapiens
Source: Harmonizome dataset NURSA Protein-Protein Interactions
Set type: interacting protein
Association: protein-protein associations by co-occurrence of proteins in complexes recovered using IP-MS
Measurement: protein complex by immuno-precipitation followed by mass spectrometry

Genes (5):
UBQLN4, DPYSL2, DPYSL3, PRPF40A, CASP7

Set: SCN2A
sodium channel, voltage gated, type II alpha subunit. Voltage-gated sodium channels are transmembrane glycoprotein complexes composed of a large alpha subunit with 24 transmembrane domains and one or more regulatory beta subunits. They are responsible for the generation and propagation of action potentials in neurons and muscle. This gene encodes one member of the sodium channel alpha subunit gene family. It is heterogeneously expressed in the brain, and mutations in this gene have been linked to several seizure disorders. Several alternatively spliced transcript variants of this gene have been described, but the full-length nature of some of these variants has not been determined. [provided by RefSeq, Jul 2008] (NCBI Entrez Gene Database, 6326)
Link: http://www.ncbi.nlm.nih.gov/gene/6326
